Phenotype GeneRIF
Organism: Danio rerio
Source: FishEnrichr
Each entry lists genes linked to the term through PubMed papers that mention both.

pals1a, zic1, dbx1b, hey1, arnt2, atp1a1a.1, zic4 (forebrain ventricle)
tbx5b, fgf8a, prdm1a, fgf24, wnt2ba, pdlim7, nipblb, tbx5a (forelimb morphogenesis)
lurap1, wnt8a, chrd, dkk1b, stat3, dvl2, cdc25b, nanog (gastrula cell)
fgfrl1a, gcm2, fgfrl1b, slc26a6l1, slc26a4, slc26a3.1, cldnb (gill filament)
wnt4, vegfaa, cxcl12a, foxi1, snai1b (glandular epithelial cell development)
sox10, rock2a, dync1h1, tgfb1a, prnpa, chd7, znf16l, slc7a7 (glial cell migration)
fgf8a, mbpa, actr10, ranbp9, grna (glial cell proliferation)
sim1a, her2, her8a, olig2, rbpja, kmt2a, notch1a (gliogenesis)
nostrin, myh9a, slc43a1a, p4ha2, kirrel1a, myo1ea, npnta, nphs1 (glomerular basement membrane)
nostrin, irx1b, pals1a, myh9a, slc43a1a, glcci1a, mnx2b, tmem234 (glomerular capillary)
nostrin, irx1b, pals1a, myh9a, slc43a1a, glcci1a, mnx2b, tmem234 (glomerular capillary formation)
rac1a, cdc42, fat1a, cfl1l, myo1ea, srgap2, kank2 (glomerular visceral epithelial cell migration)
septin7b, neurod1, arxa, pax4, gcgra, gcgrb (glucagon secreting cell)
gaa, mir155, gba1, gba2 (glucosidase activity)
evx2, evx1, slc1a2b, uba5, lmx1bb, lmx1ba (glutamatergic neuron)
192346, evx2, evx1, sod1, slc6a5 (glycinergic neuron)
gja1b, sema3d, vegfaa, hapln1a, cemip2 (glycosaminoglycan metabolic process)
192346, ascl1a, agr2, fgfr2, klf4 (goblet cell)
192346, ntrk1, ntf3, ntrk3a, ntrk2b (granular layer corpus cerebelli)
dre-mir-722, foxq1a, dio3a, mecp2, npsn, tnfa, foxq1b, rac2 (granulocyte)
mir223, cebp1, cebpa, myb, ak2, rac2, usb1, furina (granulocyte differentiation)
dre-mir-722, cxcl8b.1, gnb1a, rac2, nr4a2b, nr4a3, cxcr2 (granulocyte migration)
kita, bmp15, kitb, kitlgb, gsdf, sox9a, kitlga (granulosa cell)
septin7b, mir145, sec31a, hspa4b, etv5a, fgf10a, ihha, sec13 (gut epithelium)
192346, vegfaa, cyp26b1, gdf6a, cfdp1 (head morphogenesis)
gpc4, wnt5b, cyp26b1, wls, wnt9a (head muscle)
klf8, dand5, spaw (heart jogging)
myb, tgfb1a, tgfb3, itga2b, tgfb1b (hematopoietic multipotent progenitor cell)
csf3a, 192346, klf6a, mmp2, mmp9, cnr2, selp (hematopoietic stem cell migration)
abcb10, mir144, meis1b, xgb, hbbe1.1 (hemoglobin binding)
dre-mir-143-1, gpc4, sdc2, wnt5b, tbx16, fgf2, sdc4, scube1 (heparan sulfate proteoglycan biosynthetic process)
vps18, sox32, hdac1, trappc11, nf2b, fgf10a, sox9b (hepatic duct)
vps18, sox32, hdac1, trappc11, fgf10a, nf2b, sox9b (hepatic duct development)
zfyve9a, mir122, tbx2b, nr5a2, epas1b, leg1.1, id2a (hepatoblast differentiation)
met, bmp2a, spint1a, ppp1r12a, epas1b, nav3, st14a, leg1.1 (hepatocyte cell migration)
pax2a, nkx1-2a, nkx1-2b, prune2, lrrk2, galr2b (hindbrain commissure)
brd2a, pbx4, olig2, prdm12b, dcc, pbx2, lbx2 (hindbrain interneuron)
gbx2, brd2a, rfng, sgca, rac3b (hindbrain morphogenesis)
mmp25b, gli2a, hoxb1b, brd2a, olig2, gli1, prdm12b, kif7 (hindbrain neural tube)
192346, rfng, prune2, sgca, cep290, rest, rac3b (hindbrain nucleus)
